Structure: MSaaapa
Species: Caenorhabditis elegans
Database: Alliance of Genome Resources curated wild-type expression
Description: embryonic cell
Identifier: WBbt:0006296
Parent terms: is a embryonic cell

Genes expressed here (4):
- egl-18 (Putative transcription factor egl-18): (Nematoda Life Stage, in situ reporter) PMID:11532911
- elt-6 (Transcription factor elt-6): (Nematoda Life Stage, in situ reporter) PMID:11532911
- hlh-2 (Helix-loop-helix protein hlh-2): (Nematoda Life Stage, immunohistochemistry) PMID:9187144
- pha-4 (Defective pharyngeal development protein 4): (Nematoda Life Stage, in situ reporter) PMID:18587405
